# renal albumin absorption

Organism: Danio rerio
Source: ZFIN single-gene phenotypes, by affected structure or process
Aspect: biological process

A renal system process in which albumin is taken up from the collecting ducts, glomerulus and proximal and distal loops of the nephron.

Genes whose perturbation gives this phenotype (1):
- lrp2a (low density lipoprotein receptor-related protein 2a): (decreased occurrence) rw0144Tg; zf2102Tg + MO1-lrp2a (AB) ZDB-PUB-160123-11

Identifier: GO:0097018
Parent terms: is a renal protein absorption
